immunodeficiency 14
Homo sapiens, Alliance of Genome Resources disease annotations

A combined T cell and B cell immunodeficiency characterized by B- and T-cell abnormalities and onset of recurrent sinopulmonary and other infections in early childhood that has material basis in heterozygous activating mutation in the PIK3CD gene on chromosome 1p36.22.

Identifier: DOID:0111936
Synonyms: activated PI3K-delta syndrome; APDS; APDS (Activated PI3K-delta Syndrome); APD Syndrome; IMD14; p110-delta-activating mutation causing senescent T cells, lymphadenopathy, and immunodeficiency
Parent terms: is a autosomal dominant disease; is a combined T cell and B cell immunodeficiency
Evidence codes: IAGP association of genotype and phenotype; IEA electronic annotation

Associated genes (1):
- PIK3CD (phosphatidylinositol-4,5-bisphosphate 3-kinase catalytic subunit delta): implicated, IAGP | implicated via orthology, IEA based on Pik3cd (Mmu)
